Organism: Drosophila melanogaster
Source: FlyBase metabolic pathways

Members (2):
- CG31915 (uncharacterized protein)
- Plod (procollagen lysyl hydroxylase)

Pathway: Protein o-galactosylation (POGAL)
Identifier: FBgg0002108
Parent terms: subgroup of Protein o-glycosylation (POGLY)
